GO term: lysophospholipid translocation
Species: Escherichia coli K-12
Database: Gene Ontology annotations
Description: The movement of a lysophospholipid molecule from one leaflet of a membrane bilayer to the opposite leaflet.
Identifier: GO:0140329
Parent terms: is a phospholipid translocation; is a lysophospholipid transport
Aspect: biological process
Evidence codes: IDA direct assay

Genes annotated directly (1):
- lplT (lysophospholipid transporter): involved in, IDA PMID:15661733
